mefloquine
Homo sapiens, DrugCentral

Targets (6):
- KCNH2 (potassium voltage-gated channel subfamily H member 2): pIC50 5.25; ion channel
- GLRA1 (glycine receptor alpha 1): pEC50 5.6; ion channel
- ADORA2A (adenosine A2a receptor): pKi 6.91; gpcr
- ADORA1 (adenosine A1 receptor): pKi 5.91; gpcr
- HBA1 (hemoglobin subunit alpha 1): secreted
- ABCB1 (ATP binding cassette subfamily B member 1): transporter
